response to glycine
Gallus gallus, Gene Ontology annotations

Any process that results in a change in state or activity of a cell or an organism (in terms of movement, secretion, enzyme production, gene expression, etc.) as a result of a glycine stimulus.

Identifier: GO:1905429
Synonyms: response to aminoacetic acid; response to aminoethanoic acid; response to Gly; response to glycin
Parent terms: is a response to amino acid; is a response to nitrogen compound; is a response to oxygen-containing compound
Aspect: biological process
Evidence codes: IEA electronic annotation

Genes annotated directly (1):
- GRIN1 (glutamate ionotropic receptor NMDA type subunit 1): involved in, IEA
